Pancreatic Diseases
Homo sapiens, Enrichr library DisGeNET

Set type: genes associated with a disease
Resource: https://www.disgenet.org

Genes (53):
HRAS KLHL7 LGALS3 CHI3L1 LGALS1 HMOX1 TP53 IL6 TRPV1 EPHX1 CEL MMUT AGER MSH3 RPLP2 ABCD1 NTSR1 FGFR2 SPINK1 SLC25A13 KRT19 SYCE1L MDM4 SKIC3 SFRP1
ABCC2 TFPI2 GPC1 AKR1A1 ABCC1 CHGA CFTR ALB POMC LEPR ENTPD1 SCT KLHL1 UGT1A7 NPHP3 AVP CDX2 SBDS ASXL1 KRAS REG3A CLU TPM2 SPP1 RMRP
VEGFA CDKN2A SLC26A9
